Organism: Homo sapiens
Source: Harmonizome dataset GeneRIF Biological Term Annotations
Set type: biological term
Association: gene-biological term associations from literature-supported statements describing functions of genes
Measurement: association by literature curation

Genes (7):
- ADRA2A (adrenoceptor alpha 2A)
- HTR2A (5-hydroxytryptamine receptor 2A)
- RYR2 (ryanodine receptor 2)
- GPR37 (G protein-coupled receptor 37)
- KCNJ2 (potassium inwardly rectifying channel subfamily J member 2)
- CASQ2 (calsequestrin 2)
- CALM1 (calmodulin 1)

Set: catecholaminergic
